Escherichia coli O25b:H4: curated Gene Ontology annotations
Source: UniProt-GOA
Evidence codes: EXP inferred from experiment

extracellular region (cellular component, GO:0005576)
- bla (Beta-lactamase CTX-M-15): located in, EXP PMID:34310213

beta-lactamase activity (molecular function, GO:0008800)
- bla: enables, EXP PMID:29941650; enables, EXP PMID:35563620; enables, EXP PMID:35515906
